# phosphatidylcholine biosynthetic process (GO:0006656)

Organism: Caenorhabditis elegans
Source: WormEnrichr library GO Biological Process GeneRIF Predicted zscore
Set type: genes predicted for the term from their co-expression with genes already linked to it

Genes (200):
aagr-1, aagr-2, abt-4, AC3.5, acl-7, acs-5, act-5, adah-1, adk-1, ads-1, adt-2, alh-12, alh-8, ampd-1, asp-2, asp-3, asp-5, atn-1, azin-1, B0303.11, bar-1, bas-1, bcat-1, bgal-2, C05D12.3,
C05D2.8, C12D12.1, C18B2.5, C23H3.2, C26B9.5, C31H5.6, cah-3, cah-4, catp-7, ceh-18, cept-1, clec-56, clh-1, cpna-1, cpz-2, csq-1, ctsa-2, ctsa-3.1, dct-6, del-6, dhcr-24, drh-2, dsc-4, elo-1, elo-2,
enpp-1, eppl-1, erm-1, exc-15, F07A11.4, F22E12.1, F35C8.5, F41C3.2, F46H5.7, F47G3.1, F49E2.2, F55H12.3, F56F10.1, far-8, fard-1, fat-2, fat-4, fat-6, fshr-1, gba-1, gcp-2.1, gcst-1, ges-1, glt-1, got-1.2,
gta-1, gtl-1, gyg-1, haf-4, haf-9, hir-1, hmit-1.3, hpd-1, hpo-34, hrg-11.3, hrg-11.4, hum-8, hyl-2, ifb-2, ifc-2, ifo-1, inx-16, ipgm-1, ipla-7, irg-7, itr-1, itx-1, ivns-1, K02D10.1, K11D9.3,
kcc-1, kcc-2, klf-1, kola-2, kola-5, lec-1, lec-5, lev-11, lfe-2, ltah-1.2, mans-2, maph-1.1, math-26, mbl-1, mct-3, mct-4, mfsc-1, mlc-1, mlt-7, mop-25.1, mrp-1, mxl-3, ncr-1, ndg-4, nep-17,
nep-22, nhr-27, nhr-5, nhx-2, nhx-8, nkb-3, nrfl-1, nspg-13, osm-11, pbo-4, pcp-1, pcp-3, pept-1, pes-7, pfas-1, pgp-3, pgp-9, pho-1, pmt-1, pod-2, pqn-22, ptr-13, ptr-14, ptr-21, ptr-24,
ptr-8, R07E3.1, R09H10.5, rskn-2, saeg-1, scav-1, skpo-3, sma-10, smp-2, snf-3, spig-11, srdh-1, str-176, strt-10, sulp-7, T02C5.1, T08B1.1, T10B5.7, T19D12.2, T21C9.6, T23E7.2, T28F3.8, tdo-2, tep-1, trak-1,
tre-3, ttr-18, ttr-46, tyr-1, tyr-4, tyr-6, ugt-17, ugt-58, unk-1, vha-15, vha-16, vha-20, vha-6, xdh-1, Y102A11A.3, Y16B4A.2, Y32F6A.4, Y43C5A.2, Y47G6A.5, Y54F10AM.8, Y7A5A.1, zipt-2.1, ZK121.2, ZK1321.4, zmp-4
